Organism: Homo sapiens
Source: Harmonizome dataset GO Biological Process Annotations 2023
Set type: biological process
Association: gene-biological process associations from curated gene annotations
Measurement: association by literature curation

Genes (9):
- AKAP8L (A-kinase anchoring protein 8 like)
- CTDNEP1 (CTD nuclear envelope phosphatase 1)
- DCTN1 (dynactin subunit 1)
- LPIN1 (lipin 1)
- NEK6 (NIMA related kinase 6)
- PLK1 (polo like kinase 1)
- PRKCA (protein kinase C alpha)
- PRKCB (protein kinase C beta)
- VRK1 (VRK serine/threonine kinase 1)

Gene list: nuclear membrane disassembly
The controlled breakdown of the nuclear envelope in the context of a normal process. (Gene Ontology, GO_0051081)
Link: http://amigo.geneontology.org/amigo/term/GO_0051081
